positive regulation of tyrosine phosphorylation of STAT protein (GO:0042531)
Homo sapiens, miEAA, GO Annotations mature

microRNAs (3):
hsa-miR-19a-3p, hsa-miR-19b-3p, hsa-miR-221-3p
